Organism: Homo sapiens
Source: Harmonizome dataset GO Biological Process Annotations 2015
Set type: biological process

Genes (90):
ALOX12B CYP2C18 GGT7 DAGLA DAGLB AKR1C2 CYP2D6 TBXAS1 GGT6 ALOX5 FCER1A SYK GGT5 ALOXE3 CYP2F1 TNFRSF1A DPEP1 PLA2G1B CYP4F2 LTC4S AOPEP CYP2U1 PRG3 CYP2S1 CYP2J2
CYP1A2 CYP2E1 GGTLC2 CYP4F3 CD74 PLA2G4C CBR1 PLA2G4F CYP2A7 SSTR4 CYP4A11 RNPEPL1 CYP4F8 PTGES3 ALOX12 MGST2 LTA4H TLR2 RNPEP CYP2C9 PTGS2 PLA2G5 EDN1 CYP2A6 HPGDS
PTGDS MGLL ALOX15 PNPLA8 SPHK1 PTGIS PRXL2B CYP2C8 FADS1 ALOX5AP ALOX15B CYP1A1 CYP4F12 GPX1 PDPN EPHX2 CYP4F22 GPX4 CYP2B6 MAPKAPK2 CYP2C19 AKR1C3 PTGS1 ABCC1 PLA2G3
EDN2 CYP1B1 PTGES NCF1 GGTLC1 PTGES2 MIF PTGR1 PTGR2 GGT1 PLA2G4A HPGD PLA2G10 CYP2A13 ACOX1

Gene set: icosanoid metabolic process
The chemical reactions and pathways involving icosanoids, any of a group of C20 polyunsaturated fatty acids. (Gene Ontology, GO_0006690)
Link: http://amigo.geneontology.org/amigo/term/GO:0006690
